Organism: Homo sapiens
Source: MSigDB 2026.2.Hs, Human Phenotype Ontology

Members (5):
- BCOR (BCL6 corepressor)
- SLC35A2 (solute carrier family 35 member A2)
- WDR35 (WD repeat domain 35)
- MED12 (mediator complex subunit 12)
- RNU5B-1 (RNA, U5B small nuclear 1)

Gene set: HP_DOUBLE_TOOTH
Double tooth. Fusion of two adjacent teeth. [https://orcid.org/0000-0002-9338-3017, PMID:31468724]
Exact source: HP:0011089
